Relations of Homo sapiens SUMO2 in curated interaction databases, through Pathway Commons

SUMO2 interacts with AARS1 (BioGRID) [PMID 32786267]; ABCF1 (BioGRID) [PMID 32786267]; ABRAXAS1 (BioGRID) [PMID 22689573, 23211528]; ACE2 (BioGRID) [PMID 36057605]; ACIN1 (BioGRID) [PMID 32786267]; ACO2 (BioGRID) [PMID 27684187]; ACTB (BioGRID) [PMID 32786267]; AFG2A (BioGRID) [PMID 32786267]; AFG2B (BioGRID) [PMID 32786267]; AHCYL1 (BioGRID) [PMID 22939629, 32786267]; AHNAK (BioGRID) [PMID 19394292, 32786267]; AHNAK2 (BioGRID) [PMID 32786267]; AHSG (BioGRID) [PMID 24981860]; AIMP1 (BioGRID) [PMID 32786267]; ALAS1 (IntAct/BioGRID) [PMID 21900206]; ALDOA (BioGRID) [PMID 24981860, 26344197]; ALPP (HPRD) [PMID 17000644]; ANAPC1 (BioGRID) [PMID 32786267]; ANAPC2 (BioGRID) [PMID 29517484]; ANLN (BioGRID) [PMID 32786267]; ANP32A (BioGRID) [PMID 24981860]; ANP32B (BioGRID) [PMID 24981860]; ANXA1 (BioGRID) [PMID 19394292]; ANXA5 (BioGRID) [PMID 24981860]; APRT (BioGRID) [PMID 32786267].
SUMO2 interacts with AR (BioGRID) [PMID 32814769]; ARC (BioGRID) [PMID 28553222]; ARF3 (BioGRID) [PMID 32786267]; ARF4 (BioGRID) [PMID 32786267]; ARID2 (BioGRID) [PMID 32786267]; ARK2N (BioGRID) [PMID 16524884]; ARRB2 (BioGRID) [PMID 33649538]; ASCC3 (HPRD) [PMID 17000644]; ASNS (BioGRID) [PMID 32786267]; ASS1 (BioGRID) [PMID 32786267]; ATF7IP (BioGRID) [PMID 19394292, 32786267]; ATG16L1 (BioGRID) [PMID 30196744]; ATIC (BioGRID) [PMID 22939629]; ATP5IF1 (BioGRID) [PMID 24981860]; ATRX (BioGRID) [PMID 19394292, 32786267]; ATXN1 (IntAct/BioGRID) [PMID 25959826]; ATXN2 (HPRD) [PMID 17000644]; ATXN2L (HPRD) [PMID 17000644]; ATXN7 (BioGRID) [PMID 19843541, 30559154]; B3GALT5 (HPRD) [PMID 17000644]; BABAM2 (BioGRID) [PMID 22689573, 23211528]; BAD (IntAct/BioGRID) [PMID 21900206]; BASP1 (BioGRID) [PMID 24981860]; BAZ1A (BioGRID) [PMID 19394292, 32786267]; BAZ1B (BioGRID) [PMID 19394292].
SUMO2 interacts with BEND3 (HPRD) [PMID 17000644]; BLM (BioGRID/HPRD) [PMID 16524884, 16620772]; BMI1 (IntAct) [PMID 34316702]; BOD1L1 (BioGRID) [PMID 32786267]; BPTF (BioGRID) [PMID 32786267]; BRCA1 (IntAct/DIP/BioGRID) [PMID 20016594, 20016603, 22689573]; BRCC3 (BioGRID) [PMID 22689573, 23211528]; BRD4 (BioGRID) [PMID 32416067, 35987950]; BRF1 (BioGRID) [PMID 30413534]; BZW1 (BioGRID) [PMID 32786267]; CAD (BioGRID) [PMID 19394292]; CALM1 (BioGRID) [PMID 24981860, 32786267]; CALM2 (BioGRID) [PMID 24981860, 32786267]; CALM3 (BioGRID) [PMID 24981860, 32786267]; CALR (BioGRID) [PMID 24981860]; CARS1 (BioGRID) [PMID 19394292]; CASP8AP2 (BioGRID) [PMID 23086935]; CAST (BioGRID) [PMID 32786267]; CAV1 (IntAct/BioGRID) [PMID 31980649]; CBX4 (IntAct) [PMID 20098713]; CCAR2 (BioGRID) [PMID 32786267]; CCNE2 (HPRD) [PMID 16620772]; CCT2 (BioGRID) [PMID 32786267]; CCT3 (BioGRID) [PMID 32786267]; CCT4 (BioGRID) [PMID 32786267].
SUMO2 interacts with CCT5 (BioGRID) [PMID 32786267]; CCT6A (BioGRID) [PMID 32786267]; CDK2 (BioGRID) [PMID 32786267]; CDKN2A (IntAct) [PMID 18259216]; CEBPB (IntAct) [PMID 20802522]; CENPC (HPRD) [PMID 15272016]; CEP78 (BioGRID) [PMID 24981860]; CHAF1A (BioGRID) [PMID 19919826, 32786267]; CHAF1B (BioGRID) [PMID 19394292]; CHAMP1 (BioGRID) [PMID 19394292, 32786267]; CHD3 (BIND/IntAct/BioGRID/HPRD) [PMID 15383276, 16169070, 21900206, 24018422, 32786267]; CHD4 (BioGRID) [PMID 19394292, 32786267]; CHD8 (BioGRID/HPRD) [PMID 17000644, 32786267]; CHN2 (IntAct) [PMID 16169070]; CIC (BioGRID) [PMID 29844126]; CKAP5 (BioGRID) [PMID 32786267]; CKB (BioGRID) [PMID 24981860]; CLK3 (HPRD) [PMID 17000644]; CLTC (BioGRID) [PMID 32786267]; CMTM6 (IntAct/BioGRID) [PMID 21900206]; COPA (BioGRID) [PMID 32786267]; COPB2 (BioGRID) [PMID 32786267]; COPG1 (BioGRID) [PMID 32786267]; COX17 (IntAct) [PMID 16169070]; CPSF2 (BioGRID) [PMID 32786267].
SUMO2 interacts with CPSF7 (BioGRID) [PMID 32786267]; CRELD1 (IntAct) [PMID 16169070]; CSE1L (BioGRID) [PMID 32786267]; CSNK2B (IntAct/BioGRID) [PMID 21900206]; CTNNBL1 (BioGRID) [PMID 32786267]; CTNND1 (BioGRID) [PMID 19394292]; CTR9 (BioGRID) [PMID 32786267]; CTSA (BioGRID) [PMID 22939629]; CUL3 (HPRD) [PMID 16620772]; CUX1 (BioGRID) [PMID 19394292]; DAB2 (BioGRID) [PMID 32786267]; DARS1 (BioGRID) [PMID 32786267]; DAXX (BioGRID) [PMID 16475184, 17081986, 19394292, 21383010, 22578841, 28851805 and 1 more]; DCD (BioGRID) [PMID 19394292]; DDB2 (HPRD) [PMID 17000644]; DDX1 (BioGRID) [PMID 32786267]; DDX17 (BioGRID) [PMID 19394292, 32786267]; DDX21 (BioGRID) [PMID 19394292]; DDX39A (BioGRID) [PMID 32786267]; DDX39B (BioGRID) [PMID 24981860, 32786267]; DDX3X (BioGRID) [PMID 19394292, 32786267]; DDX5 (BioGRID) [PMID 32786267]; DHX30 (HPRD) [PMID 17000644]; DIDO1 (BioGRID) [PMID 32786267]; DIP2B (BioGRID) [PMID 32786267].
SUMO2 interacts with DNAJA1 (BioGRID) [PMID 32786267]; DNM1L (IntAct/BioGRID) [PMID 23524851, 29128334, 32786267]; DNMT1 (BioGRID) [PMID 32786267]; DPP7 (BioGRID) [PMID 24981860]; DYNC1H1 (BioGRID) [PMID 32786267]; EDC4 (BioGRID) [PMID 32786267]; EEF1A1 (BioGRID) [PMID 19394292]; EEF1A2 (BioGRID) [PMID 32786267]; EEF1G (IntAct/BioGRID) [PMID 16169070, 19394292, 32786267]; EEF2 (BioGRID) [PMID 32786267]; EFNA1 (IntAct) [PMID 16169070]; EFTUD2 (BioGRID) [PMID 32786267]; EGLN3 (BioGRID) [PMID 25380826]; EHD4 (BioGRID) [PMID 32786267]; EHMT1 (BioGRID) [PMID 32786267]; EIF2AK2 (BioGRID) [PMID 29070839]; EIF4A1 (BioGRID) [PMID 32786267]; EIF4A2 (BioGRID) [PMID 32786267]; EIF4G1 (BioGRID) [PMID 32786267]; EIF4G2 (BioGRID) [PMID 32786267]; EIF5A (BioGRID) [PMID 32786267]; EIF6 (BioGRID) [PMID 24981860]; ELAC2 (BioGRID) [PMID 32786267]; ELAVL1 (BioGRID) [PMID 19322201]; ELK3 (IntAct/BioGRID) [PMID 35140242].
SUMO2 interacts with EME1 (BioGRID) [PMID 19394292, 25533185]; EMG1 (BioGRID) [PMID 32786267]; EML3 (BioGRID) [PMID 32786267]; ENO1 (BioGRID) [PMID 19394292]; ENO2 (BioGRID) [PMID 26344197]; EP300 (BioGRID) [PMID 22578841]; EP400 (BioGRID) [PMID 32786267]; EPPK1 (BioGRID) [PMID 32786267]; EPRS1 (BioGRID) [PMID 32786267]; ERCC4 (BioGRID) [PMID 19394292, 25533185]; ERCC6 (BioGRID) [PMID 31722399]; ESR1 (IntAct) [PMID 26153859]; ESRRA (IntAct) [PMID 18063693]; ESRRG (IntAct) [PMID 18063693]; ETV6 (IntAct/BioGRID) [PMID 35140242]; EVA1A (IntAct) [PMID 16169070]; EWSR1 (BioGRID) [PMID 24999758]; EXOSC10 (BioGRID) [PMID 19394292, 32786267]; EXOSC9 (BioGRID) [PMID 19394292, 32786267]; EZH2 (BioGRID) [PMID 36517590]; EZR (BioGRID) [PMID 32786267]; FABP5 (BioGRID) [PMID 24981860]; FAM98A (HPRD) [PMID 17000644]; FANCD2 (BioGRID) [PMID 31180492]; FARSB (BioGRID) [PMID 32786267].
SUMO2 interacts with FASN (BioGRID) [PMID 32786267]; FBXO38 (BioGRID) [PMID 32786267]; FHIP2B (IntAct) [PMID 34882091]; FKBP3 (BioGRID) [PMID 24981860]; FLNA (BioGRID) [PMID 32786267]; FLNB (BioGRID) [PMID 32786267]; FOS (HPRD) [PMID 16055710]; GALK1 (BioGRID) [PMID 32786267]; GAPVD1 (BioGRID) [PMID 32786267]; GATA3 (IntAct) [PMID 26153859]; GATAD2B (BioGRID) [PMID 19394292, 32786267]; GCN1 (BioGRID) [PMID 32786267]; GCNA (BioGRID) [PMID 30914427]; GEMIN5 (BioGRID) [PMID 32786267]; GGH (BioGRID) [PMID 24981860]; GPATCH8 (BioGRID) [PMID 32786267]; GRHL2 (IntAct) [PMID 26153859]; GTF2I (BioGRID) [PMID 32786267]; GTF3C1 (BioGRID) [PMID 32786267]; GTF3C2 (BioGRID) [PMID 32786267]; GTF3C4 (BioGRID) [PMID 32786267]; GUSBP1 (IntAct) [PMID 16169070]; GYS1 (BioGRID) [PMID 32786267]; H2BC21 (HPRD) [PMID 17000644]; HCFC1 (BioGRID) [PMID 32786267].
SUMO2 interacts with HDAC1 (BioGRID) [PMID 19394292]; HDAC2 (BioGRID) [PMID 19394292]; HDAC4 (BioGRID/HPRD) [PMID 11451954, 27684187]; HDAC9 (HPRD) [PMID 12590135]; HDLBP (BioGRID) [PMID 32786267]; HIPK2 (BioGRID) [PMID 21145359]; HK2 (BioGRID) [PMID 32786267]; HMGN1 (BioGRID) [PMID 24981860]; HMGXB4 (BioGRID) [PMID 32786267]; HNF1B (IntAct/BioGRID) [PMID 35140242]; HNF4A (IntAct/BioGRID) [PMID 35140242]; HNRNPA0 (BioGRID) [PMID 32786267]; HNRNPA1L2 (BioGRID) [PMID 32786267]; HNRNPA2B1 (BioGRID) [PMID 32786267]; HNRNPF (BioGRID) [PMID 19394292]; HNRNPH1 (BioGRID) [PMID 19394292]; HNRNPH2 (BioGRID) [PMID 32786267]; HNRNPK (BioGRID) [PMID 19394292, 32786267]; HNRNPL (BioGRID) [PMID 32786267]; HNRNPLL (BioGRID) [PMID 32786267]; HNRNPM (BioGRID) [PMID 32786267]; HNRNPR (BioGRID) [PMID 32786267]; HNRNPU (BioGRID) [PMID 32786267]; HOMEZ (IntAct/BioGRID) [PMID 25416956, 32296183]; HOOK2 (IntAct) [PMID 34882091].
SUMO2 interacts with HP1BP3 (BioGRID) [PMID 19394292]; HPS6 (BioGRID) [PMID 32786267]; HSD17B10 (IntAct/BioGRID) [PMID 29128334]; HSF2 (HPRD) [PMID 16428449]; HSP90AA1 (BioGRID) [PMID 32786267]; HSP90AB1 (BioGRID) [PMID 19394292, 32786267]; HSP90B1 (BioGRID) [PMID 24981860]; HSPA1A (BioGRID) [PMID 19394292, 32687490, 32786267]; HSPA1B (BioGRID) [PMID 19394292, 32687490, 32786267]; HSPA5 (BioGRID) [PMID 32786267]; HSPA7 (BioGRID) [PMID 19394292, 32687490, 32786267]; HSPA8 (BioGRID) [PMID 19394292, 32786267]; HSPA9 (BioGRID) [PMID 19394292]; HSPB1 (BioGRID) [PMID 32786267]; HSPD1 (BioGRID) [PMID 32786267]; HSPE1 (BioGRID) [PMID 24981860]; HTT (IntAct/BioGRID) [PMID 25959826]; HUWE1 (BioGRID) [PMID 32786267]; IARS1 (BioGRID) [PMID 32786267]; IGBP1 (BioGRID) [PMID 22939629]; ILK (BioGRID) [PMID 32786267]; IMPDH2 (BioGRID) [PMID 32786267]; INTS3 (BioGRID) [PMID 32786267]; IPO5 (BioGRID) [PMID 19394292]; IQGAP1 (BioGRID) [PMID 32786267].
SUMO2 interacts with IRF7 (BioGRID) [PMID 24267727]; JUN (HPRD) [PMID 16620772]; KALRN (HPRD) [PMID 16620772]; KARS1 (BioGRID) [PMID 32786267]; KCNA5 (IntAct/DIP) [PMID 17261810]; KDM1A (BioGRID) [PMID 19394292]; KDM5C (BioGRID) [PMID 32786267]; KIF11 (BioGRID) [PMID 32786267]; KIF18B (BioGRID) [PMID 29549242]; KIF23 (BioGRID) [PMID 32786267]; KIF2A (BioGRID) [PMID 32786267]; KIF2C (BioGRID) [PMID 32786267]; KIF4A (BioGRID) [PMID 32786267]; KIF5B (BioGRID) [PMID 32786267]; KLF8 (IntAct/BioGRID) [PMID 35140242]; KPNA2 (BioGRID) [PMID 32786267]; KRT5 (BioGRID) [PMID 20797634]; KRT8 (BioGRID) [PMID 32786267]; LAMA4 (IntAct) [PMID 16169070]; LARS1 (BioGRID) [PMID 32786267]; LAS1L (BioGRID) [PMID 19394292, 32786267]; LBX1 (HPRD) [PMID 17000644]; LEF1 (HPRD) [PMID 11731474]; LMNA (BioGRID) [PMID 32786267]; LMO7 (BioGRID) [PMID 32786267].
SUMO2 interacts with LMTK3 (IntAct/BioGRID) [PMID 35384245]; LRPAP1 (HPRD) [PMID 17000644]; LRRK2 (IntAct/BioGRID) [PMID 31046837]; LTK (IntAct/BioGRID) [PMID 35384245]; MAD1L1 (BioGRID) [PMID 30948704]; MAF1 (IntAct/BioGRID/HPRD) [PMID 16169070]; MAP4 (BioGRID) [PMID 32786267]; MAPK6 (IntAct/BioGRID) [PMID 26972000]; MAPT (IntAct) [PMID 35063084]; MARCKS (BioGRID) [PMID 24981860]; MARS1 (BioGRID) [PMID 32786267]; MAST2 (IntAct/BioGRID) [PMID 21988832]; MCAT (HPRD) [PMID 17000644]; MCM3 (BioGRID) [PMID 32786267]; MCM4 (BioGRID) [PMID 32786267]; MDC1 (BioGRID) [PMID 19394292, 32786267]; MDN1 (BioGRID) [PMID 19394292, 32786267]; MEF2A (IntAct/DIP) [PMID 19684601]; MEIS1 (HPRD) [PMID 17000644]; MERTK (IntAct/BioGRID) [PMID 35384245]; MIF (BioGRID) [PMID 24981860]; MKI67 (BioGRID) [PMID 19394292]; MMS19 (BioGRID) [PMID 32786267]; MORC3 (BioGRID) [PMID 32786267]; MPI (BioGRID) [PMID 32786267].
SUMO2 interacts with MRE11 (BioGRID) [PMID 19394292, 32786267]; MSH2 (BioGRID) [PMID 19394292, 25533185, 32786267]; MSH3 (BioGRID) [PMID 32786267]; MSH6 (BioGRID) [PMID 32786267]; MSX1 (HPRD) [PMID 16600910]; MTA1 (BioGRID) [PMID 19394292, 32786267]; MTA2 (BioGRID) [PMID 19394292, 32786267]; MTHFD1 (BioGRID) [PMID 32786267]; MUS81 (BioGRID) [PMID 19394292, 25533185]; MYB (IntAct/BioGRID) [PMID 20802522]; MYC (BioGRID) [PMID 36424410]; MYG1 (BioGRID) [PMID 32786267]; NACA (BioGRID) [PMID 24981860]; NAP1L1 (BioGRID) [PMID 32786267]; NARS1 (BioGRID) [PMID 32786267]; NAT10 (BioGRID) [PMID 32786267]; NBN (BioGRID) [PMID 19394292]; NCAPD2 (BioGRID) [PMID 32786267]; NCAPD3 (BioGRID) [PMID 32786267]; NCAPG (BioGRID) [PMID 32786267]; NCAPH2 (BioGRID) [PMID 32786267]; NCL (BioGRID) [PMID 32786267]; NCOA3 (IntAct) [PMID 26153859]; NCOR1 (BioGRID) [PMID 32786267]; NCOR2 (HPRD) [PMID 17000644].
SUMO2 interacts with NDUFA4L2 (IntAct) [PMID 16169070]; NEDD4 (IntAct/BioGRID) [PMID 24981860]; NEK7 (IntAct/BioGRID) [PMID 32707033]; NFATC2IP (BioGRID) [PMID 32786267]; NFE2L2 (BioGRID) [PMID 23543742]; NFKBIA (BioGRID) [PMID 32912968]; NIBAN2 (BioGRID) [PMID 32786267]; NIPBL (BioGRID) [PMID 32786267]; NOL9 (BioGRID) [PMID 19394292]; NONO (BioGRID) [PMID 32786267]; NOP2 (BioGRID) [PMID 19394292]; NOP58 (BioGRID) [PMID 20797634]; NPEPL1 (BioGRID) [PMID 26344197]; NPM1 (IntAct/BioGRID) [PMID 18259216, 32786267]; NRIP1 (IntAct) [PMID 26153859]; NSUN2 (BioGRID) [PMID 32786267]; NUFIP2 (HPRD) [PMID 17000644]; NUMA1 (BioGRID) [PMID 19394292, 32786267]; NUP107 (BioGRID) [PMID 32786267]; NUP153 (IntAct/BioGRID) [PMID 26496610]; NUP160 (BioGRID) [PMID 32786267]; NUP214 (BioGRID) [PMID 32786267]; NUPR1 (BioGRID) [PMID 32780723]; OGDH (HPRD) [PMID 17000644]; OR2C1 (BioGRID) [PMID 24981860].
SUMO2 interacts with ORC3 (BioGRID) [PMID 32786267]; P4HA1 (BioGRID) [PMID 32786267]; P4HB (BioGRID) [PMID 32786267]; PAF1 (BioGRID) [PMID 32786267]; PAFAH1B3 (IntAct) [PMID 16169070]; PALLD (BioGRID) [PMID 32786267]; PARK7 (BioGRID) [PMID 24981860]; PARN (BioGRID) [PMID 19394292]; PARP1 (IntAct/BioGRID) [PMID 19779455, 32786267, 35013556]; PBRM1 (BioGRID) [PMID 32786267]; PBXIP1 (HPRD) [PMID 17000644]; PCBP2 (BioGRID) [PMID 34133714]; PDCD4 (BioGRID) [PMID 32786267]; PDCD6IP (BioGRID) [PMID 32786267]; PDIA3 (BioGRID) [PMID 24981860]; PDIA4 (BioGRID) [PMID 24981860]; PDS5A (BioGRID) [PMID 32786267]; PEBP1 (BioGRID) [PMID 24981860]; PELP1 (IntAct/BioGRID) [PMID 16169070, 19394292, 21326211, 32786267]; PFKL (BioGRID) [PMID 32786267]; PFKM (BioGRID) [PMID 19394292, 32786267]; PFKP (BioGRID) [PMID 32786267]; PFN1 (BioGRID) [PMID 24981860]; PGAM1 (BioGRID) [PMID 24981860]; PGD (BioGRID) [PMID 26344197].
SUMO2 interacts with PGK1 (BioGRID) [PMID 24981860, 32786267]; PGR (IntAct) [PMID 26153859]; PHF3 (BioGRID) [PMID 32786267]; PHF5A (BioGRID) [PMID 19394292]; PHF8 (BioGRID) [PMID 19394292]; PIAS1 (BioGRID) [PMID 16524884, 18806873, 19217413, 19394292, 22578841]; PIAS2 (BioGRID) [PMID 16524884, 19217413, 19394292, 22578841, 32786267]; PIAS3 (BioGRID) [PMID 16524884, 19217413]; PIAS4 (BIND/IntAct/BioGRID/HPRD) [PMID 15383276, 16524884, 19394292, 22578841, 32786267]; PKM (BioGRID) [PMID 32786267]; PKN2 (BioGRID) [PMID 32786267]; PLAUR (IntAct) [PMID 16169070]; PLEC (BioGRID) [PMID 32786267]; PML (BioGRID/HPRD) [PMID 9452416, 17000644, 21779164, 28851805, 34795231]; POGZ (BioGRID) [PMID 19394292]; POLA1 (BioGRID) [PMID 32786267]; POLD1 (BioGRID) [PMID 32786267]; POLR2A (BioGRID) [PMID 32786267]; PPIB (BioGRID) [PMID 24981860]; PPIE (BioGRID) [PMID 34133714]; PPP1CC (BioGRID) [PMID 32786267]; PPP2R1A (BioGRID) [PMID 32786267]; PRC1 (BioGRID) [PMID 32786267]; PRDX3 (BioGRID) [PMID 24981860]; PRDX6 (BioGRID) [PMID 32786267].
SUMO2 interacts with PRKCSH (BioGRID) [PMID 24981860]; PRKCZ (IntAct/BioGRID) [PMID 32707033]; PRKDC (BioGRID) [PMID 19394292, 32786267]; PRPF6 (BioGRID) [PMID 32786267]; PRPF8 (BioGRID) [PMID 32786267]; PSAP (BioGRID) [PMID 22939629]; PSMC1 (BioGRID) [PMID 32786267]; PSMC3 (BioGRID) [PMID 32786267]; PSMC4 (BioGRID) [PMID 32786267]; PSMC5 (BioGRID) [PMID 32786267]; PSMD11 (IntAct) [PMID 16169070]; PTBP1 (BioGRID) [PMID 32786267]; PTMA (BioGRID) [PMID 24981860]; PTMS (BioGRID) [PMID 24981860]; PTPN11 (IntAct) [PMID 35384245]; PTPRS (IntAct) [PMID 16169070]; RAD21 (BioGRID) [PMID 32786267]; RAD50 (BioGRID) [PMID 19394292, 32786267]; RAD51 (IntAct/DIP/BioGRID) [PMID 19956565]; RAD54L2 (BioGRID) [PMID 19394292, 32786267]; RAN (BioGRID) [PMID 32786267]; RANBP2 (IntAct/BioGRID) [PMID 16524884, 22194619, 32786267]; RANGAP1 (IntAct/DIP/BioGRID/HPRD) [PMID 9556629, 17000644, 17099698, 17099700, 22194619, 32786267 and 1 more]; RARA (BioGRID) [PMID 32786267]; RARS1 (BioGRID) [PMID 32786267].
SUMO2 interacts with RBBP4 (BioGRID) [PMID 19394292]; RBBP7 (BioGRID) [PMID 19394292]; RBM33 (HPRD) [PMID 17000644]; RBM8A (BioGRID) [PMID 24981860]; RCC1 (BioGRID) [PMID 32786267]; RCOR1 (BioGRID) [PMID 19394292]; RCOR2 (BioGRID) [PMID 19394292]; RCOR3 (BioGRID) [PMID 19394292]; RERE (IntAct) [PMID 16169070]; RFC2 (BioGRID) [PMID 32786267]; RFC4 (BioGRID) [PMID 32786267]; RFC5 (BioGRID) [PMID 32786267]; RIF1 (BioGRID) [PMID 29234018, 32786267]; RIOK1 (BioGRID) [PMID 29384474]; RLF (HPRD) [PMID 17000644]; RNF111 (BioGRID) [PMID 23086935, 23530056, 23751493]; RNF168 (BioGRID) [PMID 26675234]; RNF2 (IntAct) [PMID 16169070]; RNF20 (BioGRID) [PMID 32786267]; RNF213 (BioGRID) [PMID 32786267]; RNF216 (BioGRID) [PMID 31087003]; RNF4 (BioGRID) [PMID 18408734, 20943951, 21252943, 22661230, 23086935, 23530056 and 13 more]; RNF43 (BioGRID) [PMID 34702444]; RNF8 (BioGRID) [PMID 28983621]; RPL10 (BioGRID) [PMID 32786267].
SUMO2 interacts with RPL3 (BioGRID) [PMID 19394292]; RPL4 (BioGRID) [PMID 19394292, 32786267]; RPRD1B (BioGRID) [PMID 24981860]; RPS27A (DIP) [PMID 26950370]; RPS3 (BioGRID) [PMID 32786267]; RPS4X (BioGRID) [PMID 32786267]; RPS6KA3 (BioGRID) [PMID 32786267]; RREB1 (BioGRID) [PMID 32786267]; RRM1 (BioGRID) [PMID 32786267]; RUVBL1 (BioGRID) [PMID 19394292, 32786267]; S100A10 (BioGRID) [PMID 32786267]; SAE1 (IntAct/BioGRID/HPRD) [PMID 16620772, 18063693, 26496610, 32786267]; SAFB (BioGRID) [PMID 32786267]; SAFB2 (BioGRID) [PMID 32786267]; SALL1 (BioGRID) [PMID 34795231]; SAMHD1 (BioGRID) [PMID 32786267]; SARS1 (BioGRID) [PMID 32786267]; SART1 (BioGRID) [PMID 32786267]; SCAF11 (BioGRID) [PMID 32786267]; SDHAF2 (BioGRID) [PMID 22939629]; SEC23A (BioGRID) [PMID 26344197]; SEC23B (BioGRID) [PMID 26344197]; SELENBP1 (BioGRID) [PMID 22939629]; SEM1 (IntAct/BioGRID) [PMID 24811749]; SENP1 (IntAct/DIP/BioGRID) [PMID 16553580, 17000875, 17099698, 22878415, 32296183].
SUMO2 interacts with SENP2 (IntAct/DIP/BioGRID) [PMID 17099700, 19394292, 25416956]; SENP3 (BioGRID/HPRD) [PMID 11029585, 19394292]; SENP5 (BioGRID) [PMID 16608850]; SENP6 (BioGRID) [PMID 17000875, 21148299]; SENP7 (BioGRID) [PMID 24018422]; SERPINB6 (BioGRID) [PMID 32786267]; SET (BioGRID) [PMID 24981860]; SETDB1 (BIND/IntAct/BioGRID/HPRD) [PMID 15383276, 19394292, 21900206, 32786267]; SETX (BioGRID) [PMID 16524884]; SF3A1 (BioGRID) [PMID 32786267]; SF3B1 (BioGRID) [PMID 32786267]; SF3B2 (BioGRID) [PMID 32786267]; SIMC1 (BioGRID) [PMID 23086935, 29120074]; SIN3A (BioGRID) [PMID 32786267]; SIRT1 (BioGRID) [PMID 30201799]; SLC22A2 (IntAct/BioGRID) [PMID 21988832]; SLX4 (BioGRID) [PMID 19394292, 25533185, 25533188]; SLX4IP (BioGRID) [PMID 19394292, 25533185]; SMARCA4 (BioGRID) [PMID 32786267]; SMARCAD1 (BioGRID) [PMID 32786267]; SMC1A (BioGRID) [PMID 32786267]; SMC2 (BioGRID) [PMID 32786267]; SMC3 (BioGRID) [PMID 32786267]; SMC4 (BioGRID) [PMID 32786267]; SMC5 (IntAct) [PMID 36373674].
SUMO2 interacts with SMCHD1 (BioGRID) [PMID 19394292, 32786267]; SND1 (BioGRID) [PMID 32786267]; SNRNP200 (BioGRID) [PMID 32786267]; SNW1 (BioGRID) [PMID 32786267]; SNX27 (BioGRID) [PMID 32786267]; SOBP (BioGRID) [PMID 23086935, 29120074]; SOD1 (IntAct/BioGRID) [PMID 24981860, 29128334]; SOX10 (HPRD) [PMID 16494873]; SOX2 (BioGRID) [PMID 34732716]; SOX6 (IntAct/BioGRID/HPRD) [PMID 16442531, 35140242]; SP1 (BioGRID) [PMID 32786267]; SP100 (IntAct/BioGRID/HPRD) [PMID 16524884, 17000644, 21988832, 32296183]; SPR (BioGRID) [PMID 32786267]; SPTAN1 (BioGRID) [PMID 32786267]; SPTBN1 (BioGRID) [PMID 32786267]; SRCAP (BioGRID) [PMID 32786267]; SRP68 (BioGRID) [PMID 32786267]; SRRM2 (BioGRID) [PMID 32786267]; SRRT (IntAct/BioGRID) [PMID 16169070, 32786267]; SRSF1 (IntAct) [PMID 19116412]; SSRP1 (BioGRID) [PMID 19394292]; STAG2 (BioGRID) [PMID 32786267]; STIP1 (BioGRID) [PMID 32786267]; STMN1 (BioGRID) [PMID 24981860]; STOM (HPRD) [PMID 17000644].
SUMO2 interacts with STRAP (BioGRID) [PMID 32786267]; SUMO1 (HPRD) [PMID 17000644]; SUMO3 (BioGRID/HPRD) [PMID 11889051, 33961781]; SUPT16H (BioGRID) [PMID 19394292]; SUPT5H (BioGRID) [PMID 32786267]; SYCP3 (IntAct/DIP) [PMID 20534433]; SYMPK (BioGRID) [PMID 32786267]; SYNCRIP (BioGRID) [PMID 32786267]; TAF1 (BioGRID) [PMID 32786267]; TAGLN2 (BioGRID) [PMID 32786267]; TANK (IntAct/BioGRID) [PMID 21212807]; TBK1 (BioGRID) [PMID 37506885]; TCERG1 (BioGRID) [PMID 32786267]; TCP1 (BioGRID) [PMID 32786267]; TDG (IntAct/BioGRID/HPRD) [PMID 11889051, 16524884, 16626738, 19394292]; TDP2 (BioGRID) [PMID 16524884]; TEAD3 (IntAct/BioGRID) [PMID 21988832]; TEX10 (BioGRID) [PMID 19394292]; TGFB1 (BioGRID) [PMID 27684187]; TGFBR2 (IntAct) [PMID 34591642]; TIMM17A (HPRD) [PMID 17000644]; TIMP1 (IntAct) [PMID 16169070]; TK1 (BioGRID) [PMID 32786267]; TKT (BioGRID) [PMID 24981860]; TLN1 (BioGRID) [PMID 32786267].
SUMO2 interacts with TMPO (BioGRID) [PMID 19394292, 32786267]; TNIP1 (BioGRID) [PMID 21988832]; TOMM40 (HPRD) [PMID 17000644]; TOP2A (BioGRID) [PMID 19394292, 32786267]; TOP2B (BioGRID) [PMID 19394292]; TOPORS (BioGRID) [PMID 16524884]; TP53 (IntAct/DIP/BioGRID) [PMID 20534433, 32807901]; TP53BP1 (IntAct/BioGRID) [PMID 19394292, 29656893, 32786267]; TP53BP2 (HPRD) [PMID 16620772]; TPI1 (BioGRID) [PMID 24981860]; TPM3 (BioGRID) [PMID 24981860]; TPR (BioGRID) [PMID 19394292, 32786267]; TPX2 (BioGRID) [PMID 32786267]; TRAF1 (BioGRID) [PMID 19394292]; TRIM24 (IntAct/BioGRID) [PMID 24981860]; TRIM25 (BioGRID) [PMID 32786267]; TRIM26 (BioGRID) [PMID 19394292]; TRIM28 (BioGRID) [PMID 19394292, 32786267]; TRIM33 (BioGRID) [PMID 24981860]; TRIM63 (BioGRID/HPRD) [PMID 11283016]; TRIM67 (BioGRID) [PMID 36215168]; TRIML2 (BioGRID) [PMID 19394292]; TRIP13 (BioGRID) [PMID 32786267]; TRMT1L (BioGRID) [PMID 32786267]; TRPS1 (IntAct) [PMID 26153859].
SUMO2 interacts with TSR1 (BioGRID/HPRD) [PMID 17000644, 32786267]; TTI1 (BioGRID) [PMID 32786267]; TTLL12 (BioGRID) [PMID 32786267]; TUBA1B (BioGRID) [PMID 19394292, 32786267]; TUBA1C (BioGRID) [PMID 32786267]; TUBA4A (BioGRID) [PMID 32786267]; TUBB (BioGRID) [PMID 19394292, 32786267]; TUBB4A (BioGRID) [PMID 32786267]; TUBB4B (BioGRID) [PMID 19394292, 32786267]; TUBB6 (BioGRID) [PMID 19394292, 32786267]; TWNK (IntAct) [PMID 16169070]; U2AF2 (BioGRID) [PMID 32786267]; UBA1 (BioGRID) [PMID 32786267]; UBA2 (IntAct/BioGRID/HPRD) [PMID 16620772, 18063693, 32786267]; UBA52 (DIP) [PMID 26950370]; UBAP2L (BioGRID) [PMID 32786267]; UBB (DIP/BioGRID) [PMID 24981860, 26950370]; UBC (IntAct/DIP/BioGRID) [PMID 24637324, 26950370]; UBE2I (IntAct/BioGRID/HPRD) [PMID 11451954, 16524884, 16620772, 17491593, 17938407, 18063693 and 15 more]; UBR4 (BioGRID) [PMID 32786267]; UIMC1 (BioGRID) [PMID 22689573, 23211528, 26719330, 32786267]; UMPS (BioGRID) [PMID 32786267]; UPF1 (BioGRID) [PMID 32786267]; USP11 (BioGRID) [PMID 25969536]; USP25 (IntAct/BioGRID) [PMID 18538659, 25416956, 28538147, 32296183].
SUMO2 interacts with USP28 (IntAct/BioGRID) [PMID 19615732, 26268556]; USP36 (BioGRID) [PMID 33852194]; USP48 (BioGRID) [PMID 32786267]; USP5 (BioGRID) [PMID 32786267]; USP7 (BioGRID) [PMID 26950370, 32786267, 33006472]; USP9X (BioGRID) [PMID 32786267]; USPL1 (IntAct/BioGRID) [PMID 21988832, 22878415]; VARS1 (BioGRID) [PMID 32786267]; VCP (BioGRID) [PMID 23383273]; VIM (IntAct/BioGRID/HPRD) [PMID 16169070, 21900206]; WAPL (BioGRID) [PMID 32786267]; WASHC2C (BioGRID) [PMID 32786267]; WDHD1 (BioGRID) [PMID 32786267]; WRN (BioGRID) [PMID 16524884]; XAB2 (BioGRID) [PMID 32786267]; XPNPEP1 (BioGRID) [PMID 32786267]; XPO1 (BioGRID) [PMID 32786267]; XPO5 (BioGRID) [PMID 32786267]; XRCC5 (BioGRID) [PMID 19394292, 32786267]; XRCC6 (BioGRID) [PMID 19394292]; YWHAB (BioGRID) [PMID 24981860]; YWHAG (BioGRID) [PMID 24981860]; YWHAQ (BioGRID) [PMID 32786267]; ZBED1 (BioGRID) [PMID 19394292]; ZBTB1 (BioGRID) [PMID 20797634].
SUMO2 interacts with ZBTB2 (BioGRID) [PMID 19394292]; ZBTB21 (BioGRID) [PMID 20797634]; ZBTB25 (BioGRID) [PMID 19394292]; ZBTB33 (IntAct/BioGRID) [PMID 19394292, 32296183, 32786267]; ZBTB39 (IntAct/BioGRID) [PMID 32296183]; ZC3H11A (BioGRID) [PMID 32786267]; ZCCHC12 (BioGRID) [PMID 16524884]; ZCCHC7 (BioGRID) [PMID 16524884]; ZHX1 (BioGRID) [PMID 16524884]; ZMAT3 (BioGRID) [PMID 19394292]; ZMYM2 (BioGRID) [PMID 16524884, 18806873, 19394292, 25133527, 32786267]; ZMYM3 (BioGRID) [PMID 25133527, 32786267]; ZMYM4 (BioGRID) [PMID 19394292]; ZMYM5 (BioGRID) [PMID 16524884]; ZMYND8 (BioGRID) [PMID 32786267]; ZNF451 (BioGRID) [PMID 19394292]; ZNF496 (IntAct/BioGRID) [PMID 19394292, 32296183]; ZNF638 (BioGRID) [PMID 32786267]; ZNRD2 (BioGRID) [PMID 22939629]; ZRANB1 (BioGRID) [PMID 35944360].